Disease: Vulvar Lichen Sclerosus
Species: Homo sapiens
Database: DisGeNET, all sources
UMLS: C0022783
Class: Disease or Syndrome

Score 0.3 or more (2):
- CDKN2A (cyclin dependent kinase inhibitor 2A)
- TP53 (tumor protein p53)

Score below 0.1, mostly text-mined (23):
- DAP (death associated protein)
- H3P10 (H3 histone pseudogene 10)
- CD1A (CD1a molecule)
- DCN (decorin)
- HLA-A (major histocompatibility complex, class I, A)
- HLA-B (major histocompatibility complex, class I, B)
- HLA-DRB1 (major histocompatibility complex, class II, DR beta 1)
- IDH1 (isocitrate dehydrogenase (NADP(+)) 1)
- IDH2 (isocitrate dehydrogenase (NADP(+)) 2)
- IRF6 (interferon regulatory factor 6)
- LGALS7 (galectin 7)
- MGMT (O-6-methylguanine-DNA methyltransferase)
- RPE65 (retinoid isomerohydrolase RPE65)
- THBS1 (thrombospondin 1)
- CRISP2 (cysteine rich secretory protein 2)
- UVRAG (UV radiation resistance associated)
- TP63 (tumor protein p63)
- CKAP4 (cytoskeleton associated protein 4)
- SPZ1 (spermatogenic leucine zipper 1)
- RBM45 (RNA binding motif protein 45)
- PRSS55 (serine protease 55)
- MIR155 (microRNA 155)
- LGALS7B (galectin 7B)
